Organism: Mus musculus
Source: miEAA, miRTarBase mature

microRNAs (5):
mmu-let-7b-5p, mmu-miR-24-3p, mmu-miR-7b-5p, mmu-miR-149-5p, mmu-miR-301b-3p

microRNA set: Sema4g
